Set: LBX2
Species: Homo sapiens
Database: Harmonizome dataset Pathway Commons Protein-Protein Interactions
Description: ladybird homeobox 2.  (NCBI Entrez Gene Database, 85474)
Link: http://www.ncbi.nlm.nih.gov/gene/85474
Set type: interacting protein
Association: protein-protein associations from low-throughput or high-throughput protein-protein interaction data
Measurement: association by data aggregation

Genes (310):
ABCA1, ABCA9, ABCB1, ABRA, ACACA, ACACB, ACTC1, ADAMTS20, ADNP, AGK, AGPAT1, AHNAK, AHNAK2, AIFM2, AJAP1, ALPK3, ANLN, AP4B1, ARFGAP1, ARG1, ARID4B, ARID5B, ATM, ATP5F1C, ATP5PO,
ATP6V1D, BAHCC1, BICRA, BPTF, BRD10, BRWD1, BUB1, C4A, CACNA1G, CALCOCO2, CALD1, CAVIN3, CBFB, CCM2L, CDC26, CDC42EP1, CDK5RAP2, CDV3, CENPV, CEP170, CEP55, CFAP91, CFL1, CHAF1B, CKAP4,
CLEC11A, CLSTN1, CNOT11, CNOT4, CNTN5, CPSF2, CROCC, CSF1, CSMD2, CTBP1, CTR9, CYBA, CYP2U1, DACT1, DDX24, DDX47, DDX51, DENND3, DENND6B, DHX58, DIP2B, DIRAS2, DNAH8, DNAJB12, DPM1,
DUSP15, DYNC1LI1, DYNLRB1, EHHADH, ELFN1, EP400, EPC1, ERBIN, ERP44, ETV3, ETV6, EXOSC1, FAF2, FAM117B, FANCM, FASTKD1, FERMT3, FLNA, FN1, FOSL2, FOXC2, FRMD6, FRMPD4, FZD10, FZR1,
GABRR1, GEMIN5, GFPT1, GPR158, GSK3B, GTF3C4, H1-1, H2AC4, H2AZ1, H2BC14, H3-3A, HADHB, HCFC2, HIRA, HK1, HNRNPC, HOXA10, HOXB5, HSD17B4, HSPB1, IGF2BP2, IL16, IL1B, IMMT, INSM1,
ITGAL, JUN, KALRN, KANK2, KARS1, KCNG3, KIAA0319, KIF12, KIF20B, KLF10, KMT2A, LCN12, LGALS1, LGALS7B, LIMS1, LOX, LRP1B, LUZP1, MAGEB10, MAGI1, MAP1A, MAP3K1, MAP3K5, MAP3K7, MAP7D1,
MAST4, MATN4, MAX, MCF2L2, MCM4, MCTP2, MED12L, MFHAS1, MIB1, MIDEAS, MRGBP, MRPL14, MRTFA, MTRF1, MUC3A, MUC5AC, MYC, MYO18A, MYO1D, NAIP, NAV3, NCOR1, NCOR2, NFIL3, NOMO2,
NPC1L1, NPR1, NPTX2, NRDC, NUP98, OBSCN, OPHN1, OTUD4, PADI2, PALD1, PCBP2, PDHA2, PDLIM4, PDS5B, PFDN2, PGD, PHF20, PHF6, PITX2, PKM, PLA2G4A, PLEKHH1, PLOD2, PML, POLG,
POLR3A, POP4, PPA2, PPIP5K2, PPP2R3B, PREX2, PRG4, PRKAR1B, PRR11, PRRC2A, PSMA3, PSMC1, PSMD2, PTBP1, QPCTL, RAB11FIP5, RAD50, RAG1, RALGAPA1, RBFA, RBFOX2, RBM10, RBM39, RFX7, RIMS2,
RPL26L1, RPP30, RPRD2, RPS16, RPS2, RPS21, RPS27L, RRM1, RRP1B, RUNX1, RUNX2, SACS, SAMD9L, SBNO2, SDF4, SDHA, SEC11C, SERPINH1, SETX, SGO2, SH3RF1, SHANK2, SHE, SIPA1L3, SLC25A10,
SMARCA5, SMC6, SMTN, SMYD4, SNRPD2, SNRPF, SNX19, SPATA31H1, SQOR, ST6GALNAC6, SUCLG1, SUCLG2, SYNE1, TAF2, TBL2, TDG, TENM2, TEX2, TMEM131L, TMPRSS11A, TNFRSF18, TNPO1, TNR, TNS2, TPH1,
TPP1, TRABD2A, TRAK1, TRAP1, TRPM1, TRRAP, TUBA4A, TUBB3, TUBB6, TUFM, TXN, UBA1, UBA52, UBTF, UQCRFS1, USP10, USP36, USP48, WDFY3, WIPF1, XKRX, XYLT1, YAF2, ZBTB18, ZBTB40,
ZC3H18, ZC3H7B, ZFHX3, ZNF106, ZNF354B, ZNF541, ZNF586, ZNF703, ZNF740, ZZEF1
